MXD1 (MAX dimerization protein 1)
Homo sapiens, ChEA3 tissue library, lung

Content: genes co-expressed with the factor in samples of this tissue

Co-expressed genes (300):
OSM, AQP9, C5AR1, GLT1D1, RP11-925D8.3, CSF3R, FPR1, CXCL8, MTCYBP23, MTND5P32, VNN2, TREML4, RUBCNL, RP1-229K20.5, FCGR3B, CXCR1, MMP25, PROK2, BCL2A1, CXCR2, CLEC4D, IVNS1ABP, MNDA, CSF2RB, NFKBID,
MGAM, ALG1L13P, FCAR, PHOSPHO1, ADGRE3, MYBPC3, HCAR3, WAS, CEACAM4, ADGRG3, LILRB3, CLEC4E, TREML5P, OR52K3P, MTND3P12, HCAR2, FPR2, TNFRSF10C, LIPN, NAMPT, NFAM1, TMCC3, CEACAM3, HAL, TULP2,
PTGS2, SELL, MTCO3P23, SWT1, TMEM88, RP11-12A2.1, KDM6B, SIGLEC5, NCF4, RASGRP4, RP11-398A8.1, ITGAX, CFP, TLR4, NAMPTP1, C5orf58, PHACTR1, PLEK, C17orf107, MEFV, ASPRV1, PLXNC1, JOSD1, TREM1, IL1RN,
RPL9P33, ACSL1, PTPRE, NCF2, NFKBIZ, S100A12, LILRB2, AC015688.3, NCF1B, C19orf38, PPP1R15A, RP11-779O18.2, RP11-321E2.5, CR1, ZDHHC18, AMPD2, S100A8, BCL6, PPP1R15B, LARP1BP2, AC008984.7, GAPT, FMNL1, SAMSN1, MYO1F,
GCA, PELI1, C9orf72, LILRA1, RGS2, RBKS, CD300LB, LCP2, BTNL8, RBMS1P1, APOBEC3A, ATG2A, TMEM71, HRH2, TREML2, RP4-669L17.8, CSRNP1, RNF19B, CLEC4A, SRGN, POU5F1P3, CLEC7A, PRDX3P1, MTND6P9, C10orf105,
CYB5D1, RP11-34P13.15, PPIF, SIRPD, CCR3, DOK3, AC018755.18, FAM157A, SLED1, ADGRE2, GCNT1P3, SSH2, FFAR2, GK, FAM53C, LYN, ARRB2, ITGAM, DYSF, GMIP, PLAUR, TLR1, RCBTB2P1, TAGAP, CLC,
RP11-678G14.6, CFAP144P2, P2RY13, REM2, MRGPRE, IL1R2, SPI1, ASTL, NR4A3, RPS18P1, ARG1, IFRD1, KRT8P42, NAMPTP3, DGAT2, RP11-47G11.2, LRG1, ARL5B, TLR8, G0S2, LIMK2, RNF149, LLNLF-173C4.2, NCF1C, XPO6,
TREML3P, MTND6P15, FAM209A, VSIR, RELT, FCGR1BP, KLHL15, TLE3, PREX1, SIRPB2, CPPED1, RP11-665E10.1, PGLYRP1, RPL19P20, DPEP2, GPR84, RASSF2, NDEL1, OXER1, PDE4B, TP53INP2, B3GNT5, MMP9, HNRNPA1P49, ADRA2B,
TMEM154, FGR, FLT1P1, SLC12A6, CHST15, RP11-206L10.2, IL1B, LLNLF-176F2.1, STX16-NPEPL1, SAT1, CD83, GTPBP1, FUT7, ADAM8, ZC3H12A, HCK, CCL3L3, PIK3R5, CCRL2, RNASE6, PILRA, NAP1L4P1, SLC43A2, TEX28, BTG2,
TLR2, TNFAIP3, ABTB1, RP11-44F14.4, NONOP2, LILRA6, GLUL, SIRPB1, CTD-3088G3.8, RP11-456P18.2, HK3, STK40, MAP3K8, BCL3, NCF1, IL18RAP, NDUFB4P11, CICP23, CCDC88B, NOD2, RP3-419C19.2, EHD1, PLK3, PFKFB3, FOSL2,
IL1A, YBX2P1, TRIB1, VNN3P, IL36R, CASS4, NFKBIE, NFIL3, VAV1, CTSS, THEMIS2, OR2B11, RP11-19J5.1, CHD1, SLC11A1, SMIM35, ATG16L2, CYTH4, IL6R, SLC25A37, OR52K2, CHRNA10, STX11, PLB1, CRISP3,
NFKB2, MTCO3P5, LPAR2, SMCHD1, TASL, PNPLA8, SUMO2P19, NLRP3, MAFB, FGL2, ATP5MC1P3, EGR3, DENND5A, CLEC5A, SIGLEC9, PTAFR, LRRC25, NADK, HECA, FCGR2C, TRIM39, PLCB2, LLNLR-271C9.1, SUMO1P1, IQSEC1
